Foot-and-mouth disease virus Asia 1: curated Gene Ontology annotations
Source: UniProt-GOA
Evidence codes: ISS sequence or structural similarity

ribonucleoside triphosphate phosphatase activity (molecular function, GO:0017111)
- A2I7M2 (Genome polyprotein): enables, ISS

host cell cytoplasm (cellular component, GO:0030430)
- A2I7M2: located in, ISS

host cell endoplasmic reticulum membrane (cellular component, GO:0044167)
- A2I7M2: located in, ISS

host cell nucleus (cellular component, GO:0042025)
- A2I7M2: located in, ISS
